Cell type: Epithelial cell, Aorta
Species: Mus musculus
Database: CellMarker 2.0
Cell Ontology: CL:0000066
Papers: Aortic heterogeneity across segments and under high fat/salt/glucose conditions at the single-cell level. National science review 2020 (PMID 34692110)
Tissue: Aorta
Condition: normal

Marker genes (2):
- Cdh5 (cadherin 5): experiment (PMID 34692110)
- Pecam1 (platelet/endothelial cell adhesion molecule 1): experiment (PMID 34692110)
